Antalgic gait
Homo sapiens, Human Phenotype Ontology gene annotations

To avoid pain weight is put on the affected leg for as short a time as possible, resulting in a limp. The patients appear to be walking as if there were a thorn in the sole of the foot. To reduce the load on the affected leg the patients lift and lower their foot in a fixed ankle position.

Identifier: HP:0031955
Parent terms: is a Gait disturbance

Genes with this phenotype in their diseases (6):
- HACE1 (HECT domain and ankyrin repeat containing E3 ubiquitin protein ligase 1): Neuroblastoma (ORPHA:635, occasional)
- PHOX2B (paired like homeobox 2B): Neuroblastoma (ORPHA:635, occasional)
- ALK (ALK receptor tyrosine kinase): Neuroblastoma (ORPHA:635, occasional)
- LMO1 (LIM domain only 1): Neuroblastoma (ORPHA:635, occasional)
- LIN28B (lin-28 RNA binding posttranscriptional regulator B): Neuroblastoma (ORPHA:635, occasional)
- MYCN (MYCN proto-oncogene, bHLH transcription factor): Neuroblastoma (ORPHA:635, occasional)
